Organism: Homo sapiens
Source: ChEA3 tissue library, prostate
Content: genes co-expressed with the factor in samples of this tissue

Co-expressed genes (300):
ZNF226, ZNF112, PPP1R9A, ZNF235, BRWD1, USP34, BRAF, ZNF224, CPLANE1, ZNF507, DYRK1A, SETX, ZNF510, ZNF451, RBM39, ZNF782, RICTOR, N4BP2, CEP290, PHF3, PTAR1, CCSER1, MIOS, CNOT2, RALGAPA1,
BLTP1, ZNF407, ZNF45, ZNF189, ERCC6L2, TDRD3, UBR2, GCC2, PAXBP1, XRN1, CENPC, MYO9A, ZNF721, GOLGA4, VCPIP1, BACH1, UTY, PAWR, GOLGB1, SETD2, DENND4A, ELP2, TRAPPC8, KMT5B, ZNF559-ZNF177,
SPICE1, SOS1, SMAD4, PIKFYVE, ZNF780B, INO80D, MKLN1, ZNF233, PHC3, ELF2, ATP8A1, RBM26, VPS13C, PM20D2, ZNF285, SLC39A6, ATAD2B, DPY19L3, VPS36, ATG2B, RAB3IP, MON2, ALMS1, ZNF181, ZNF649,
ZNF418, ARHGEF38, NIPBL, CEP350, RUFY2, MIB1, CEP192, MGA, USP45, PCM1, ZKSCAN8, DIAPH2, DENND4C, HELZ, NHLRC2, CRYBG3, AFTPH, ARHGEF12, ZNF292, DMTF1, PEX1, RB1CC1, CC2D2A, RALGAPB, TCF12,
NFIB, BIRC6, SECISBP2, ATXN7, TRIP11, GPATCH2L, ZDHHC21, HCFC2, RANBP17, RFX3, COG5, TET2, ZNF776, CNTRL, PHACTR2, ZNF577, ANKRD36, BRWD3, SKIC3, HDAC8, TUT7, LNPEP, CCDC186, AKAP9, UBN2,
ZNF594, MAP4K3, ZNF460, TTC3, ATF7IP, ARHGAP12, AFDN, RGS17, RBM12B, ZNF254, SOS2, PPM1A, AFF1, SENP6, NF1, PPP4R3B, PCMTD1, THOC1, ZNF708, EXOC6, ZBED6, RBAK, PALS2, WDR19, CPSF6,
TAOK1, UTRN, ZNF528, UBR1, SCAF8, SLX4IP, SNX13, ZNF197, USF3, STRN, ZNF880, NCOA2, RNF138, ATP11B, ZNF141, CARD8, ZNF586, AC092881.1, RSRC2, PLCB1, INVS, SUPT20H, TM9SF3, CD302, ZMYM2,
ZNF704, MPDZ, N4BP2L2, TMEM106B, ZNF529, RC3H1, ABCA5, RAB27B, ZDHHC17, KDM4C, CPD, RBM47, ZNF484, ZNF43, TSLIG2, PIAS2, ZNF33B, ZNF808, RIF1, SPIDR, SMG1, IL6ST, NRIP1, ATM, SS18,
TRIM36, FRYL, TBC1D15, FAM13C, KIF16B, RFFL, PDLIM5, SCAF11, RABEP1, CEP83, GNAQ, ZNF91, ZNF841, FAM135A, LCORL, LONRF2, ZNF606, TXLNGY, RGPD6, JMY, DNAH5, RLIM, WDFY3, SHPRH, MBTD1,
AC074141.3, SLF2, ZNF432, HACE1, RP11-274B21.1, CHD2, EFCAB13, ZNF638, TXNDC16, CHD9, FBXL4, LATS1, FAM76B, ZNF417, MLLT10, CHD6, VPS54, SMARCA2, ZNF229, ZNF350, WASHC4, RANBP2, DYNC2H1, NBEA, MRE11,
SMAD2, ZNF493, ZNF568, INTS6, KB-1562D12.2, NAPG, CHD1, ZNF280D, IFNAR1, RELCH, ZNF33A, MED13L, SECISBP2L, DNAJB14, RAB8B, AP000769.1, RAB23, STEAP4, AHI1, POLK, DICER1, EIF2AK2, ZNF117, MBD5, GFPT1,
DMXL1, EPC1, UBXN7, ZBTB44, ZNF615, KDM7A, CCNC, ZNF24, RHOBTB3, ZNF587B, TAB3, CDK17, DNAH14, KATNAL2, SCAPER, RUFY3, BTAF1, PGGT1B, ERBIN, COBLL1, FNTA, HSPD1P11, HERC4, ZBTB10, LMBR1

Transcription factor: ZNF227 (zinc finger protein 227)
